# ZNF652 (zinc finger protein 652)

Organism: Homo sapiens
Source: ChEA3, ARCHS4 co-expression library
Content: the 300 genes whose expression follows the factor's most closely across public RNA-seq samples

Co-expressed genes (300):
SULT1A1, LRRC37A, HMGN1P14, MTHFD2P1, ZNF66, SCUBE1, PCNX2, CDKL1, DCUN1D3, GPR85, RPS3AP46, RPGRIP1, PGBD4, ZSWIM1, BCDIN3D, TRIM72, SUZ12P1, TNRC6B, RNASEH2B, TRPM6, PCDHB1, EFR3B, GPR35, PDGFA, UBTFL9,
EMX2, ZBTB20, MYO3B, CACNA1A, TTC39C, SFI1, ALG14, ZBTB37, PPM1N, ADRB1, CD47, PPARA, GDPGP1, ZNF688, RSRC1, MPV17L, PPIL6, CNR2, RAB12, SENP2, ZNF333, HNRNPA1P54, PDE11A, GPATCH2, SFT2D2,
RREB1, CELF5, RHD, ZNF320, FBXL17, KMT2C, SYT14, TRIM41, KIAA1328, KLLN, CYCSP35, SERAC1, SNRPB, PHC3, ERCC4, GPLD1, RPS2P45, SSH2, IGHV1OR15-2, USF3, BPTF, RPAP2, FMR1, MDM4, EIF5A,
TMED9, VPS13B, TAF3, MARVELD2, PKM, ZNF562, ZNF506, PGAM1, AFMID, ZNF264, ADNP, PSMD2, DAAM1, NAIP, ZNF26, ADRM1, SDF4, FAM76A, PPIAL4G, CCT7, FRK, ZNF70, ZNF578, MIA2, TIAL1,
ZNF483, SAMD12, UBN2, USF1, RHOC, PRMT1, WNT3, HOOK3, RAD52, BTF3, CDC42SE1, DDOST, CCDC125, BSG, CFLAR, RPL29, MRPL12, TUBB6, UTRN, ELK4, SMG1, DICER1, MTRNR2L1, ATM, TMEM154,
NIFKP4, GZMH, RPL29P2, DR1, ZBTB8B, SHOX, PPIB, PTGIR, YKT6, PPP1R14B, RAD54L2, NEDD4, AHCY, FBXL20, FAM228B, LPP, SULT1B1, RC3H1, N4BP2L2, SEC61A1, GANAB, PDIA6, ADAMTSL3, FSIP2, RPS6KA5,
P4HB, PES1, HTATSF1P1, WDFY3, BROX, KCNJ15, ATP9B, AP2M1, CYC1, PARD6B, MDH2, ZNF891, USP34, TFAP4, SURF4, MIPOL1, DAW1, BTBD7P1, WDPCP, MTRNR2L6, AGO3, BRWD1, TRIM38, HINT3, MTRNR2L8,
HELB, ZNF284, ZBTB25, PIAS2, MYDGF, TULP4, PRELID1, ATAD3A, SNX27, FGF18, POU2F3, VARS1, MYO9A, GTF2IRD2, SZRD1, NHSL2, MARVELD3, ATXN3, TTLL5, C5AR2, INTU, HOMER2, MBD5, EIF4H, ARID1B,
LCOR, MTRNR2L10, ASTN2, GBP1P1, PDIA3, CCT3, C1QBP, TET2, BOD1L1, SMG1P1, SDC3, GK5, SORL1, RPL8, MON1B, CCT4, EXOSC6, LILRA5, RIPOR2, LMNB2, TRIM56, DNASE1, NME2, ZNF37A, TUFM,
TIGD1, UBTFL11, USP8, BAZ2B, ZNF638, ENO1, U2AF2, TOX4, NHLRC2, TMEM212, ZNF414, CFAP69, MGA, CFL1, MCF2L2, IMPDH2, AP2S1, WDR1, PSMD8, CACNA1D, ALPK1, NAALADL2, ZNF37BP, LRRC59, CA5B,
MRPL37, SRM, ZNF445, TRIP10, TTC7B, EIF6, ODF2L, SMCHD1, PIGX, GAPDH, AKAP9, H2BC26, GALNT2, XRN1, MLF2, SYNE2, PFN1, RPS2P5, NUDC, HLA-DQA1, DRAP1, NCOA2, IFRD2, ZNF100, CCDC122,
ASB3, ADAM32, UBE3A, RAB2B, GATAD2B, STOML2, PTEN, CELF4, EMP2, MCTP2, HYCC2, KRTAP5-4, TRIP6, ANKRD13D, ANKS4B, ZNF850, TRIM28, NPFFR1, POLD2, RAB3D, STIP1, RER1, SIAE, LRRK2, SCAND2P
